Organism: Homo sapiens
Source: Human Protein Atlas

Genes (65):
TMPRSS3 GKN2 SYTL2 DUOX2 CTSE ITPR3 SLC5A5 UGT1A10 JRK ANXA10 GKN1 EEIG1 INF2 OR7G2 TRIM48 LYPD6B LIPH MUC5AC DDX60 GOLM1 RECQL5 PIP4K2C BAIAP2L1 MICALL2 FOXQ1
PSAPL1 MST1R TFF1 NOXA1 LPCAT4 CYP2S1 PRSS12 SLC28A2 GALNT6 RFLNA AKR1C3 MUC1 OSBPL7 ENSG00000258417 DUOXA2 STS BPIFB4 RNF128 SULT1C2 MUCL3 UNC5CL SLC10A5 GPATCH1 TMPPE ETNK1
RASEF VILL LGALS9B VSIG1 PIP5KL1 APOL1 TFF2 AMTN CLDN18 TBC1D3D KLHDC7A MLPH SOX21 VSIG2 CAPN8

Gene class: Single cell expression cluster 68: Foveolar cells - Mucosal defense
